Organism: Mus musculus
Source: Mouse Genome Informatics, Mammalian Phenotype annotations of single-gene genotypes

Genes whose perturbation gives this phenotype (2):
- Fas: Fas<lpr>/Fas<lpr> PMID:12486097
- Igh-J (immunoglobulin heavy chain, joining region): Igh-J<tm1(3H9-VDJ)Mwg>/Igh-J<tm1(3H9-VDJ)Mwg> PMID:11754816; Igh-J<tm2(3H9-VDJ*)Mwg>/Igh-J<+> PMID:11754816; Igh-J<tm3(3H9-VDJ*)Mwg>/Igh-J<tm3(3H9-VDJ*)Mwg> PMID:11754816; 1 more

Phenotype: abnormal B cell receptor editing
any anomaly in the process of replacing receptors on B cells, in which RAG gene expression allows continued light-chain gene rearrangement and expression of a new light change which combines with the previous heavy chain to form a new receptor
Identifier: MP:0008766
Synonyms: abnormal B lymphocyte receptor editing; abnormal B-cell receptor editing; abnormal B-lymphocyte receptor editing
Parent terms: is a abnormal B cell differentiation
